Organism: Saccharomyces cerevisiae S288C
Source: Saccharomyces Genome Database phenotype annotations

Genes whose perturbation gives this phenotype (1):
- ARG82 (inositol polyphosphate multikinase): null, classical genetics PMID:10720331

Phenotype: chemical compound accumulation: decreased (myo-inositol tetrakisphosphate)
Parent terms: is a chemical compound accumulation: decreased
